Organism: Rattus norvegicus
Source: Alliance of Genome Resources disease annotations
Evidence codes: IEA electronic annotation

Associated genes (1):
- Serpina1 (serpin family A member 1): implicated via orthology, IEA based on SERPINA1 (Hsa)

Disease: chemical colitis
A colitis caused_by introduction of various chemicals.
Identifier: DOID:0060186
Parent terms: is a colitis
